Regulator: Med21 (mediator complex subunit 21)
Organism: Mus musculus
Source: RegNetwork

Targets (59):
Med14, Med28, Hdac3, Pik3ca, Med13, Ep300, Med15, Med13l, Cdk19, Ppargc1a, Ccnd3, Med4, Med21, Med6, Med11, Wnt10b, Pparg, Lep, Pck1, Ltb, Cebpb, Med31, Mcrs1, Med30, Med7,
Tnf, Med25, Fabp4, Nfe2, Med12, Ncoa3, Aagab, Med1, Med26, Med10, Med16, Klf4, Cdk8, Cd36, Rxra, Smarcd3, Plin1, Med27, Tbl1xr1, Med17, Wnt1, Lpl, Thrap3, Med18, Egr2,
Tgfb1, Ncoa6, Med19, Cdk9, Tgs1, Cebpa, Adipoq, Brd2, Med23
